microRNA set: response to exogenous dsRNA (GO:0043330)
Species: Rattus norvegicus
Database: miEAA, GO Annotations indirect mature

microRNAs (1):
- rno-miR-290
